Solute carrier family 15 member 4 (SLC15A4)
Therapeutic Target Database, literature-reported target

Gene: SLC15A4
Synonyms: SLC15A4
Function: Proton oligopeptide cotransporter. Transports free histidine and certain di- and tripeptides.

Drugs by highest clinical status
Investigative: [3H]histidine (modulator); [14C]histidine (modulator)
